Organism: Mus musculus
Source: Gene Ontology annotations
Aspect: biological process
Evidence codes: IBA biological aspect of ancestor; IEA electronic annotation; ISO sequence orthology

Genes annotated directly (1):
- Snrnp200 (small nuclear ribonucleoprotein 200 (U5)): involved in, IBA; IEA; ISO

GO term: spliceosome conformational change to release U4 (or U4atac) and U1 (or U11)
Rearrangement of the pre-catalytic spliceosome containing U4 (or U4atac) and U1 (or U11) snRNPs to unpair U4 (or U4atac) from U6 (or U6atac) and release it from the spliceosomal complex along with U1 (or U11).
Identifier: GO:0000388
Parent terms: is a protein-RNA complex assembly; part of spliceosomal conformational changes to generate catalytic conformation
